aplasia/hypoplasia of the capital femoral epiphysis
Homo sapiens, Harmonizome dataset HPO Gene-Disease Associations

Absence or underdevelopment of the proximal epiphysis of the femur. (Human Phenotype Ontology, HP_0005003)

Link: http://compbio.charite.de/hpoweb/showterm?id=HP:0005003
Set type: phenotype
Association: gene-phenotype associations by mapping disease genes to disease phenotypes
Measurement: association by data aggregation

Genes (11):
- ADAMTSL2 (ADAMTS like 2)
- CDC6 (cell division cycle 6)
- CHST3 (carbohydrate sulfotransferase 3)
- COL11A2 (collagen type XI alpha 2 chain)
- COL2A1 (collagen type II alpha 1 chain)
- IFT140 (intraflagellar transport 140)
- KIF22 (kinesin family member 22)
- MATN3 (matrilin 3)
- PLOD3 (procollagen-lysine,2-oxoglutarate 5-dioxygenase 3)
- SMARCAL1 (SNF2 related chromatin remodeling annealing helicase 1)
- TRAPPC2 (trafficking protein particle complex subunit 2)
